retina outer plexiform layer
Mus musculus, Alliance of Genome Resources curated wild-type expression

Identifier: EMAPA:35744
Parent terms: part of retina layer
Aspect: anatomical structure

Genes expressed here (92):
- Slc7a11 (solute carrier family 7 (cationic amino acid transporter, y+ system), member 11): (TS28, immunohistochemistry) PMID:31396687
- Ppfia4 (protein tyrosine phosphatase, receptor type, f polypeptide (PTPRF), interacting protein (liprin), alpha 4): (TS28, immunohistochemistry) PMID:21618221
- Prkca (protein kinase C, alpha): (TS28, immunohistochemistry) PMID:23932931; (TS28, immunohistochemistry) PMID:18279309; 1 more
- Mogs (mannosyl-oligosaccharide glucosidase): (TS28, RNA in situ) PMID:31609468; (TS28, knock-in reporter) PMID:31609468
- Ctbp2 (C-terminal binding protein 2): (TS28, immunohistochemistry) PMID:29361558; (TS28, immunohistochemistry) PMID:21618221
- Abca13 (ATP-binding cassette, sub-family A member 13): (TS28, RNA in situ) PMID:31609468
- Fmnl3 (formin-like 3): (TS28, RNA in situ) PMID:31609468; (TS28, knock-in reporter) PMID:31609468; 1 more
- Sez6 (seizure related gene 6): (TS28, immunohistochemistry) PMID:19662096
- Taf6 (TATA-box binding protein associated factor 6): (TS28, RNA in situ) PMID:31609468; (TS28, knock-in reporter) PMID:31609468
- Dbn1 (drebrin 1): (TS28, immunohistochemistry) PMID:31609468; (TS28, knock-in reporter) PMID:31609468; 1 more
- Crocc (ciliary rootlet coiled-coil, rootletin): (TS28, immunohistochemistry) PMID:12427867
- Slc16a1 (solute carrier family 16 (monocarboxylic acid transporters), member 1): (TS28, immunohistochemistry) PMID:15037112
- Limk2 (LIM domain kinase 2): (TS28, immunohistochemistry) PMID:16399995
- Stx1b (syntaxin 1B): (TS28, immunohistochemistry) PMID:31609468
- Rhoa (ras homolog family member A): (TS27, immunohistochemistry) PMID:17653061; (TS28, immunohistochemistry) PMID:17653061
- Trim2 (tripartite motif-containing 2): (TS28, RNA in situ) PMID:18687884; (TS28, knock-in reporter) PMID:18687884
- Ptprz1 (protein tyrosine phosphatase receptor type Z, polypeptide 1): (TS28, immunohistochemistry) PMID:17722031
- Nefm (neurofilament, medium polypeptide): (TS28, immunohistochemistry) PMID:18279309; (TS28, immunohistochemistry) PMID:19662096
- Nrn1l (neuritin 1-like): (TS28, immunohistochemistry) PMID:18265009
- Gpsm2 (G-protein signalling modulator 2 (AGS3-like, C. elegans)): (TS28, immunohistochemistry) PMID:19122831
- Opa1 (OPA1, mitochondrial dynamin like GTPase): (TS28, immunohistochemistry) PMID:15161824
- Rnf38 (ring finger protein 38): (TS28, knock-in reporter) PMID:31609468; (TS28, RNA in situ) PMID:31609468
- Megf10 (multiple EGF-like-domains 10): (TS27, immunohistochemistry) PMID:22407321
- Arr3 (arrestin 3, retinal): (TS28, immunohistochemistry) PMID:29361558
- Ctnnb1 (catenin beta 1): (TS28, immunohistochemistry) PMID:12422411
- Supv3l1 (suppressor of var1, 3-like 1 (S. cerevisiae)): (TS28, knock-in reporter) PMID:19937380
- Ndufs7 (NADH:ubiquinone oxidoreductase core subunit S7): (TS28, RNA in situ) PMID:31609468; (TS28, knock-in reporter) PMID:31609468
- Slc3a2 (solute carrier family 3 (activators of dibasic and neutral amino acid transport), member 2): (TS28, immunohistochemistry) PMID:31396687
- Calb1 (calbindin 1): (TS28, immunohistochemistry) PMID:17320079; (TS28, immunohistochemistry) PMID:31609468; 1 more
- Vax2 (ventral anterior homeobox 2): (TS28, RNA in situ) PMID:10421837
- Coro7 (coronin 7): (TS28, immunohistochemistry) PMID:15327992
- Fgf3 (fibroblast growth factor 3): (TS28, RNA in situ) PMID:31609468
- Ephb2 (Eph receptor B2): (TS27, immunohistochemistry) PMID:8689685
- Celf4 (CUGBP, Elav-like family member 4): (TS28, immunohistochemistry) PMID:23932931; (TS27, immunohistochemistry) PMID:23932931
- Bbox1 (gamma-butyrobetaine hydroxylase 1): (TS28, RNA in situ) PMID:31609468
- Kars1 (lysyl-tRNA synthetase 1): (TS28, RNA in situ) PMID:31609468
- Bsg (basigin): (TS28, immunohistochemistry) PMID:15037112
- Usp9x (ubiquitin specific peptidase 9, X chromosome): (TS28, immunohistochemistry) PMID:10704870
- Cdc42 (cell division cycle 42): (TS27, immunohistochemistry) PMID:17653061; (TS28, immunohistochemistry) PMID:17653061
- Adam17 (a disintegrin and metallopeptidase domain 17): (TS28, immunohistochemistry) PMID:27224017
- Hpn (hepsin): (TS28, immunohistochemistry) PMID:8346233
- Zfpl1 (zinc finger like protein 1): (TS28, RNA in situ) PMID:31609468
- Rundc3a (RUN domain containing 3A): (TS28, RNA in situ) PMID:31609468
- Ap4e1 (adaptor-related protein complex AP-4, epsilon 1): (TS28, RNA in situ) PMID:31609468
- Tox2 (TOX high mobility group box family member 2): (TS28, RNA in situ) PMID:15496829
- Mmp15 (matrix metallopeptidase 15): (TS28, RNA in situ) PMID:31609468
- Cyp7b1 (cytochrome P450, family 7, subfamily b, polypeptide 1): (TS28, RNA in situ) PMID:31609468
- Anapc13 (anaphase promoting complex subunit 13): (TS28, RNA in situ) PMID:31609468; (TS28, knock-in reporter) PMID:31609468
- Arhgef25 (Rho guanine nucleotide exchange factor 25): (TS28, immunohistochemistry) PMID:21663592
- Erc1 (ELKS/RAB6-interacting/CAST family member 1): (TS28, RNA in situ) PMID:31609468
- Tbccd1 (TBCC domain containing 1): (TS28, RNA in situ) PMID:31609468
- Cspg4 (chondroitin sulfate proteoglycan 4): (TS28, RNA in situ) PMID:31609468; (TS28, knock-in reporter) PMID:31609468
- Chpt1 (choline phosphotransferase 1): (TS28, RNA in situ) PMID:31609468
- Atxn7 (ataxin 7): (TS28, immunohistochemistry) PMID:12039035
- Arhgap23 (Rho GTPase activating protein 23): (TS28, RNA in situ) PMID:31609468
- Frem2 (Fras1 related extracellular matrix protein 2): (TS28, immunohistochemistry) PMID:30802441
- Cthrc1 (collagen triple helix repeat containing 1): (TS28, immunohistochemistry) PMID:16678498
- Shh (sonic hedgehog signaling molecule): (TS28, immunohistochemistry) PMID:9053312
- S1pr3 (sphingosine-1-phosphate receptor 3): (TS28, RNA in situ) PMID:31609468
- Sirpa (signal-regulatory protein alpha): (TS28, RNA in situ) PMID:31609468
- Tnc (tenascin C): (TS28, immunohistochemistry) PMID:17722031
- Ppfia3 (protein tyrosine phosphatase, receptor type, f polypeptide (PTPRF), interacting protein (liprin), alpha 3): (TS28, immunohistochemistry) PMID:21618221
- Rai14 (retinoic acid induced 14): (TS28, immunohistochemistry) PMID:11042181
- Esyt2 (extended synaptotagmin-like protein 2): (TS28, RNA in situ) PMID:31609468; (TS28, knock-in reporter) PMID:31609468
- Phf24 (PHD finger protein 24): (TS28, RNA in situ) PMID:31609468
- Mirc35hg (microRNA cluster 35, host gene): (TS28, knock-in reporter) PMID:23341629
- Rac1 (Rac family small GTPase 1): (TS27, immunohistochemistry) PMID:17653061
- Ppfia1 (protein tyrosine phosphatase, receptor type, f polypeptide (PTPRF), interacting protein (liprin), alpha 1): (TS28, immunohistochemistry) PMID:21618221
- Adsl (adenylosuccinate lyase): (TS28, knock-in reporter) PMID:31609468; (TS28, RNA in situ) PMID:31609468
- Megf9 (multiple EGF-like-domains 9): (TS28, immunohistochemistry) PMID:16981854
- Gatad1 (GATA zinc finger domain containing 1): (TS27, RNA in situ) PMID:12062807; (TS28, RNA in situ) PMID:12062807
- Syp (synaptophysin): (TS28, immunohistochemistry) PMID:18279309; (TS28, immunohistochemistry) PMID:10711712
- Cep164 (centrosomal protein 164): (TS28, knock-in reporter) PMID:31990917
- L1cam (L1 cell adhesion molecule): (TS28, immunohistochemistry) PMID:17722031
- Aph1a (aph1 homolog A, gamma secretase subunit): (TS28, RNA in situ) PMID:31609468
- Palm (paralemmin): (TS28, immunohistochemistry) PMID:15969763
- Rpl7l1 (ribosomal protein L7-like 1): (TS28, RNA in situ) PMID:31609468; (TS28, knock-in reporter) PMID:31609468
- Thbs4 (thrombospondin 4): (TS28, immunohistochemistry) PMID:17320079
- Hmga1 (high mobility group AT-hook 1): (TS28, RNA in situ) PMID:31609468; (TS28, knock-in reporter) PMID:31609468
- Plat (plasminogen activator, tissue): (TS28, immunohistochemistry) PMID:15978259
- Afdn (afadin, adherens junction formation factor): (TS28, immunohistochemistry) PMID:10704870
- Eml2 (echinoderm microtubule associated protein like 2): (TS28, RNA in situ) PMID:31609468
- Rhbdd2 (rhomboid domain containing 2): (TS28, RNA in situ) PMID:23386608
- Opa3 (optic atrophy 3): (TS28, immunohistochemistry) PMID:21613372
- Stx1a (syntaxin 1A (brain)): (TS28, immunohistochemistry) PMID:31609468; (TS28, immunohistochemistry) PMID:10711712
- Adam10 (a disintegrin and metallopeptidase domain 10): (TS28, immunohistochemistry) PMID:27224017
- Stk33 (serine/threonine kinase 33): (TS28, RNA in situ) PMID:16176263; (TS28, immunohistochemistry) PMID:16176263
- Lamc3 (laminin gamma 3): (TS28, immunohistochemistry) PMID:22222602
- Pcdhb16 (protocadherin beta 16): (TS28, immunohistochemistry) PMID:18279309
- Tmod1 (tropomodulin 1): (TS28, knock-in reporter) PMID:25721257
- Camk1 (calcium/calmodulin-dependent protein kinase I): (TS28, RNA in situ) PMID:31609468
- Rad9a (RAD9 checkpoint clamp component A): (TS28, RNA in situ) PMID:31609468
